# protein targeting to vacuole involved in autophagy

Organism: Gallus gallus
Source: Gene Ontology annotations
Aspect: biological process
Evidence codes: IBA biological aspect of ancestor; IEA electronic annotation

The process of directing proteins towards the vacuole using signals contained within the protein, occurring as part of autophagy, the process in which cells digest parts of their own cytoplasm.

Genes annotated directly (2):
- NBR1 (NBR1, autophagy cargo receptor): involved in, IBA
- SQSTM1 (sequestosome 1): involved in, IEA

Further genes annotated to more specific terms (3):
- LAMP2 (lysosomal associated membrane protein 2)
- CLU (clusterin)
- HSPA8 (heat shock protein family A (Hsp70) member 8)

Identifier: GO:0071211
Parent terms: is a protein targeting to vacuole; part of autophagy
Child terms with annotated genes: protein targeting to lysosome involved in chaperone-mediated autophagy (3)
